# fused outer hair cell stereocilia

Organism: Mus musculus
Source: Mouse Genome Informatics, Mammalian Phenotype annotations of single-gene genotypes

coalescence of the nonmotile, actin-filled specialized microvilli (stereocilia) normally arrayed on cochlear outer hair cells, often resulting in giant stereocilia

Genes whose perturbation gives this phenotype (8):
- Casp3 (caspase 3): Casp3<tm1Flv>/Casp3<tm1Flv> PMID:11251216
- Cdc14a (CDC14 cell division cycle 14A): Cdc14a<tm1a(EUCOMM)Hmgu>/Cdc14a<tm1b(EUCOMM)Hmgu> PMID:29293958; Cdc14a<tm1b(EUCOMM)Hmgu>/Cdc14a<tm1b(EUCOMM)Hmgu> PMID:29293958; Cdc14a<tm1d(EUCOMM)Hmgu>/Cdc14a<tm1d(EUCOMM)Hmgu> PMID:29293958; 1 more
- Myo6 (myosin VI): Myo6<sv>/Myo6<sv> PMID:10525338; Myo6<rsv>/Myo6<rsv> PMID:20224170; Myo6<ksv>/Myo6<ksv> PMID:28832620
- Pls1 (plastin 1 (I-isoform)): Pls1<tm1Fri>/Pls1<tm1Fri> PMID:25124451
- Rdx (radixin): Rdx<tm1Sts>/Rdx<tm1Sts> PMID:15314067
- Synj2 (synaptojanin 2): Synj2<mozart>/Synj2<mozart> PMID:21423608
- Triobp (TRIO and F-actin binding protein): Triobp<tm1Tbf>/Triobp<tm1Tbf> PMID:20510926
- Usp53 (ubiquitin specific peptidase 53): Usp53<mbo>/Usp53<mbo> PMID:26609154

Identifier: MP:0004528
Synonyms: fused OHC stereocilia; fusion of outer hair cell stereocilia; giant OHC stereocilia; outer hair cell stereocilia fusion
Parent terms: is a abnormal outer hair cell stereociliary bundle morphology
